# lipoate synthase activity

Organism: Aspergillus nidulans FGSC A4
Source: Gene Ontology annotations
Aspect: molecular function
Evidence codes: IBA biological aspect of ancestor; IEA electronic annotation

Catalysis of the reaction: [[Fe-S] cluster scaffold protein carrying a second [4Fe-4S]2+ cluster] + N(6)-octanoyl-L-lysyl-[protein] + 2 oxidized [2Fe-2S]-[ferredoxin] + 2 S-adenosyl-L-methionine + 4 H+ = [[Fe-S] cluster scaffold protein] + N(6)-[(R)-dihydrolipoyl]-L-lysyl-[protein] + 4 Fe3+ + 2 hydrogen sulfide + 2 5'-deoxyadenosine + 2 L-methionine + 2 reduced [2Fe-2S]-[ferredoxin].

Genes annotated directly (1):
- AN9486: enables, IBA; IEA

Identifier: GO:0016992
Synonyms: lipoic acid synthase
Parent terms: is a sulfurtransferase activity
